Phenotype: decreased circulating interleukin-13 level
Species: Mus musculus
Database: Mouse Genome Informatics, Mammalian Phenotype annotations of single-gene genotypes
Description: reduction in the amount in the blood of a cytokine synthesized by T-cells that produces proliferation, immunoglobulin isotype switching, and immunoglobulin production by immature B-cells, and appears to play a role in regulating inflammatory and immune responses
Identifier: MP:0008609
Synonyms: decreased circulating IL-13 level; decreased circulating IL13 level; reduced circulating IL-13 level; reduced circulating IL13 level
Parent terms: is a abnormal circulating interleukin-13 level; is a decreased circulating interleukin level; is a decreased interleukin-13 level

Genes whose perturbation gives this phenotype (4):
- Il13ra2 (interleukin 13 receptor, alpha 2): Il13ra2<tm1Gru>/Il13ra2<tm1Gru> PMID:12642602
- Il2 (interleukin 2): Il2<tm1Hor>/Il2<tm1Hor> PMID:22590468
- Gata1 (GATA binding protein 1): Gata1<tm6Sho>/Gata1<tm6Sho> PMID:17060636
- Il13 (interleukin 13): Il13<tm1.1Anjm>/Il13<tm1.1Anjm> PMID:9768762; Il13<tm2Anjm>/Il13<tm2Anjm> PMID:9768762
